# regulation of nitric-oxide synthase activity (GO:0050999)

Organism: Homo sapiens
Source: miEAA, GO Annotations indirect mature

microRNAs (218):
hsa-let-7a-5p, hsa-miR-1-3p, hsa-miR-1-5p, hsa-miR-100-5p, hsa-miR-106a-5p, hsa-miR-1178-3p, hsa-miR-1197, hsa-miR-122-5p, hsa-miR-1228-3p, hsa-miR-125a-5p, hsa-miR-125b-2-3p, hsa-miR-125b-5p, hsa-miR-1261, hsa-miR-1271-3p, hsa-miR-1271-5p, hsa-miR-128-3p, hsa-miR-129-5p, hsa-miR-132-3p, hsa-miR-133a-3p, hsa-miR-133a-5p, hsa-miR-133b, hsa-miR-135a-5p, hsa-miR-137-3p, hsa-miR-138-2-3p, hsa-miR-140-3p,
hsa-miR-140-5p, hsa-miR-142-3p, hsa-miR-145-5p, hsa-miR-146a-5p, hsa-miR-146b-5p, hsa-miR-155-5p, hsa-miR-16-5p, hsa-miR-181a-2-3p, hsa-miR-181a-5p, hsa-miR-181b-5p, hsa-miR-181c-5p, hsa-miR-181d-5p, hsa-miR-182-5p, hsa-miR-183-5p, hsa-miR-18a-3p, hsa-miR-18a-5p, hsa-miR-191-5p, hsa-miR-1914-3p, hsa-miR-193a-3p, hsa-miR-193b-3p, hsa-miR-196a-3p, hsa-miR-200a-3p, hsa-miR-203b-5p, hsa-miR-204-5p, hsa-miR-208a-3p,
hsa-miR-208b-3p, hsa-miR-21-5p, hsa-miR-210-3p, hsa-miR-216a-3p, hsa-miR-218-5p, hsa-miR-219a-5p, hsa-miR-221-3p, hsa-miR-24-3p, hsa-miR-25-3p, hsa-miR-27a-3p, hsa-miR-27a-5p, hsa-miR-27b-3p, hsa-miR-28-5p, hsa-miR-2861, hsa-miR-29b-2-5p, hsa-miR-301b-3p, hsa-miR-302b-3p, hsa-miR-30a-5p, hsa-miR-30b-5p, hsa-miR-30c-5p, hsa-miR-30d-5p, hsa-miR-30e-5p, hsa-miR-3127-3p, hsa-miR-3128, hsa-miR-3139,
hsa-miR-3151-3p, hsa-miR-3160-3p, hsa-miR-3184-5p, hsa-miR-32-5p, hsa-miR-320a-3p, hsa-miR-329-3p, hsa-miR-331-5p, hsa-miR-335-5p, hsa-miR-34a-5p, hsa-miR-362-3p, hsa-miR-3622a-3p, hsa-miR-3622b-3p, hsa-miR-3622b-5p, hsa-miR-363-3p, hsa-miR-3658, hsa-miR-367-3p, hsa-miR-3681-3p, hsa-miR-3681-5p, hsa-miR-3689d, hsa-miR-3692-3p, hsa-miR-374b-3p, hsa-miR-376a-2-5p, hsa-miR-376b-5p, hsa-miR-376c-5p, hsa-miR-377-3p,
hsa-miR-3910, hsa-miR-3941, hsa-miR-411-5p, hsa-miR-423-5p, hsa-miR-4436b-5p, hsa-miR-4452, hsa-miR-4457, hsa-miR-4460, hsa-miR-4539, hsa-miR-4639-5p, hsa-miR-466, hsa-miR-4662a-5p, hsa-miR-4668-3p, hsa-miR-4672, hsa-miR-4680-5p, hsa-miR-4688, hsa-miR-4710, hsa-miR-4729, hsa-miR-4744, hsa-miR-4766-3p, hsa-miR-4768-5p, hsa-miR-4775, hsa-miR-4797-5p, hsa-miR-491-5p, hsa-miR-499a-5p,
hsa-miR-509-3p, hsa-miR-513b-5p, hsa-miR-5194, hsa-miR-520b-3p, hsa-miR-520e-3p, hsa-miR-542-5p, hsa-miR-548a-5p, hsa-miR-548ab, hsa-miR-548ad-5p, hsa-miR-548ae-5p, hsa-miR-548ak, hsa-miR-548am-5p, hsa-miR-548an, hsa-miR-548ap-5p, hsa-miR-548aq-5p, hsa-miR-548ar-5p, hsa-miR-548as-5p, hsa-miR-548au-5p, hsa-miR-548av-5p, hsa-miR-548ay-5p, hsa-miR-548b-5p, hsa-miR-548bb-5p, hsa-miR-548c-3p, hsa-miR-548c-5p, hsa-miR-548d-5p,
hsa-miR-548h-5p, hsa-miR-548i, hsa-miR-548j-5p, hsa-miR-548k, hsa-miR-548l, hsa-miR-548o-5p, hsa-miR-548p, hsa-miR-548w, hsa-miR-548y, hsa-miR-550a-3-5p, hsa-miR-550a-5p, hsa-miR-550b-2-5p, hsa-miR-5571-5p, hsa-miR-559, hsa-miR-562, hsa-miR-5693, hsa-miR-5696, hsa-miR-5697, hsa-miR-574-3p, hsa-miR-579-3p, hsa-miR-585-5p, hsa-miR-590-3p, hsa-miR-603, hsa-miR-6509-3p, hsa-miR-6509-5p,
hsa-miR-664b-3p, hsa-miR-6718-5p, hsa-miR-6730-3p, hsa-miR-6734-5p, hsa-miR-6738-5p, hsa-miR-6743-5p, hsa-miR-6756-3p, hsa-miR-6768-5p, hsa-miR-6780b-3p, hsa-miR-6782-3p, hsa-miR-6799-5p, hsa-miR-6825-5p, hsa-miR-6832-3p, hsa-miR-6833-3p, hsa-miR-6845-3p, hsa-miR-6849-5p, hsa-miR-6851-5p, hsa-miR-6873-3p, hsa-miR-6885-3p, hsa-miR-6888-5p, hsa-miR-7-1-3p, hsa-miR-7-5p, hsa-miR-708-5p, hsa-miR-744-3p, hsa-miR-759,
hsa-miR-7854-3p, hsa-miR-7856-5p, hsa-miR-7977, hsa-miR-8054, hsa-miR-8063, hsa-miR-8485, hsa-miR-875-5p, hsa-miR-877-3p, hsa-miR-887-3p, hsa-miR-888-3p, hsa-miR-888-5p, hsa-miR-891a-3p, hsa-miR-892b, hsa-miR-92a-1-5p, hsa-miR-92a-3p, hsa-miR-92b-3p, hsa-miR-936, hsa-miR-96-5p
